# absent sperm mitochondrial sheath

Organism: Mus musculus
Source: Mouse Genome Informatics, Mammalian Phenotype annotations of single-gene genotypes

absence of the tightly packed helical sheath of ATP-producing mitochondria, normally found in the midpiece of the sperm flagellum

Genes whose perturbation gives this phenotype (18):
- Prss50 (serine protease 50): Prss50<em1Cajj>/Prss50<em1Cajj> PMID:33913480
- Fam50b (family with sequence similarity 50, member B): Fam50b<em1Zfhu>/Fam50b<em1Zfhu> PMID:40009443
- Henmt1 (HEN1 methyltransferase homolog 1 (Arabidopsis)): Henmt1<pin>/Henmt1<pin> PMID:26496356
- Actl7b (actin-like 7b): Actl7b<tm1(KOMP)Vlcg>/Actl7b<tm1(KOMP)Vlcg> PMID:36617158
- Agfg1 (ArfGAP with FG repeats 1): Agfg1<tm1Jvd>/Agfg1<tm1Jvd> PMID:11711676
- Slc9a8 (solute carrier family 9 (sodium/hydrogen exchanger), member 8): Slc9a8<tm1d(KOMP)Wtsi>/Slc9a8<tm1d(KOMP)Wtsi> PMID:28476888
- Spata6 (spermatogenesis associated 6): Spata6<tm1a(KOMP)Wtsi>/Spata6<tm1a(KOMP)Wtsi> PMID:25605924
- Dnah2 (dynein, axonemal, heavy chain 2): Dnah2<em1(IMPC)Tcp>/Dnah2<em1(IMPC)Tcp> PMID:33968937
- Slc72a1 (solute carrier family 71 member 1): Mfsd14a<tm1Coll>/Mfsd14a<tm1Coll> PMID:27107036
- repro3: repro3/repro3 PMID:16920728
- Ccnyl1 (cyclin Y-like 1): Ccnyl1<tm1a(EUCOMM)Wtsi>/Ccnyl1<tm1a(EUCOMM)Wtsi> PMID:26305884
- Katnal2 (katanin p60 subunit A-like 2): Katnal2<m1Anu>/Katnal2<m1Anu> PMID:29136647
- Osbp2 (oxysterol binding protein 2): Osbp2<tm1Arai>/Osbp2<tm1Arai> PMID:24245814
- Agbl5 (ATP/GTP binding protein-like 5): Agbl5<tm1.2Ics>/Agbl5<tm1.2Ics> PMID:30635446
- Golga2 (golgin A2): Golga2<tm1.2Baos>/Golga2<tm1.2Baos> PMID:28055014
- Ccdc188 (coiled-coil domain containing 188): Ccdc188<em1Osb>/Ccdc188<em1Osb> PMID:39292630
- Dpy19l2 (dpy-19 like 2): Dpy19l2<tm1Lex>/Dpy19l2<tm1Lex> PMID:22764053
- Ppp1cc (protein phosphatase 1 catalytic subunit gamma): Ppp1cc<tm1Var>/Ppp1cc<tm1Var> PMID:17301292

Identifier: MP:0009833
Synonyms: absent sperm mitochondria
Parent terms: is a abnormal sperm mitochondrial sheath morphology
